Relations of Homo sapiens ORC3 in curated interaction databases, through Pathway Commons

ORC3 interacts with ALKBH4 (BioGRID) [PMID 33961781]; APEX1 (BioGRID) [PMID 28986522]; APP (BioGRID) [PMID 21832049]; ASXL2 (BioGRID) [PMID 36180891]; BRCA1 (IntAct/BioGRID) [PMID 17525332]; BRD4 (BioGRID) [PMID 32416067]; C9orf78 (BioGRID) [PMID 35241646]; CAPN12 (BioGRID) [PMID 33961781]; CARTPT (BioGRID) [PMID 33961781]; CAT (IntAct/BioGRID) [PMID 29568061]; CBX3 (BioGRID) [PMID 34079125]; CBX5 (IntAct/DIP) [PMID 20689044]; CCNE2 (BIND/IntAct/BioGRID/HPRD) [PMID 15232106]; CDC45 (BIND/IntAct/BioGRID/HPRD) [PMID 15232106]; CDC5L (IntAct/BioGRID) [PMID 20467437]; CDC6 (BIND/IntAct/BioGRID/HPRD) [PMID 15232106]; CDK4 (HPRD) [PMID 15232106]; CENPA (BioGRID) [PMID 34079125]; CIC (BioGRID) [PMID 29844126]; CIT (BioGRID) [PMID 31586073]; CUL3 (BioGRID) [PMID 35563538]; DDA1 (BioGRID) [PMID 37689310]; ESR1 (IntAct/BioGRID) [PMID 31527615]; ESR2 (BioGRID) [PMID 29509190]; EZH2 (BioGRID) [PMID 36517590].
ORC3 interacts with FBXO7 (BioGRID) [PMID 27503909]; FOXE1 (IntAct/BioGRID) [PMID 25609649]; FOXL1 (IntAct/BioGRID) [PMID 25609649]; FOXQ1 (IntAct/BioGRID) [PMID 25609649]; GPR182 (BioGRID) [PMID 33961781]; H2AC4 (BioGRID) [PMID 27248496]; H2AC8 (BioGRID) [PMID 27248496]; H2BC10 (BioGRID) [PMID 34079125]; H2BC3 (BioGRID) [PMID 27248496]; H2BC4 (BioGRID) [PMID 34079125]; H2BC6 (BioGRID) [PMID 34079125]; H2BC7 (BioGRID) [PMID 34079125]; H2BC8 (BioGRID) [PMID 34079125]; H3-4 (BioGRID) [PMID 20850016]; H4C1 (BioGRID) [PMID 20850016, 27248496, 30804502]; H4C11 (BioGRID) [PMID 20850016, 27248496, 30804502]; H4C12 (BioGRID) [PMID 20850016, 27248496, 30804502]; H4C13 (BioGRID) [PMID 20850016, 27248496, 30804502]; H4C14 (BioGRID) [PMID 20850016, 27248496, 30804502]; H4C15 (BioGRID) [PMID 20850016, 27248496, 30804502]; H4C16 (BioGRID) [PMID 20850016, 27248496, 30804502]; H4C2 (BioGRID) [PMID 20850016, 27248496, 30804502]; H4C3 (BioGRID) [PMID 20850016, 27248496, 30804502]; H4C4 (BioGRID) [PMID 20850016, 27248496, 30804502]; H4C5 (BioGRID) [PMID 20850016, 27248496, 30804502].
ORC3 interacts with H4C6 (BioGRID) [PMID 20850016, 27248496, 30804502]; H4C8 (BioGRID) [PMID 20850016, 27248496, 30804502]; H4C9 (BioGRID) [PMID 20850016, 27248496, 30804502]; HNF4A (BIND) [PMID 14988562]; ILF2 (IntAct/BioGRID) [PMID 20808282]; ISCA1 (BioGRID) [PMID 33961781]; KAT6A (BioGRID) [PMID 36180891]; KIF14 (BioGRID) [PMID 31586073]; KIFAP3 (IntAct/BioGRID) [PMID 26496610]; KLC1 (IntAct/BioGRID) [PMID 26496610]; LRRK2 (IntAct) [PMID 31046837]; LRWD1 (IntAct/BioGRID) [PMID 22939629, 26496610, 31160578, 35831314]; MAD2L2 (BioGRID) [PMID 30154076]; MCM10 (BIND/IntAct/BioGRID/HPRD) [PMID 15232106]; MCM4 (BioGRID) [PMID 12614612]; MCM5 (BIND/IntAct/HPRD) [PMID 15232106]; MCM7 (BIND/IntAct/BioGRID/HPRD) [PMID 12614612, 15232106, 20808282]; MCMBP (IntAct) [PMID 24299456]; MDC1 (IntAct/BioGRID) [PMID 29656893]; MYC (BioGRID) [PMID 36424410]; NOP9 (IntAct/BioGRID) [PMID 26496610]; NR2C2 (BioGRID) [PMID 30463901]; NR3C1 (BioGRID) [PMID 31182584]; NTRK1 (BioGRID) [PMID 25921289]; NUPR1 (BioGRID) [PMID 32780723].
ORC3 interacts with OBI1 (BioGRID) [PMID 31160578]; ORC1 (BIND/IntAct/DIP/BioGRID/HPRD) [PMID 11323433, 15232106, 16549788, 17716973, 22398447, 26496610 and 1 more]; ORC2 (IntAct/DIP/BioGRID/HPRD) [PMID 10402192, 11323433, 11395502, 12004060, 12614612, 15910003 and 10 more]; ORC4 (BIND/IntAct/DIP/BioGRID/HPRD) [PMID 10402192, 11323433, 11395502, 15232106, 15910003, 16549788 and 2 more]; ORC5 (BIND/IntAct/DIP/BioGRID/HPRD) [PMID 10402192, 11323433, 11395502, 12614612, 15232106, 16549788 and 4 more]; ORC6 (BIND/IntAct/DIP/BioGRID/HPRD) [PMID 11323433, 12614612, 15232106, 15910003, 16549788, 17716973]; PARP1 (BioGRID) [PMID 34079125]; PLEKHA4 (BioGRID) [PMID 31091453]; PLK1 (IntAct/BioGRID) [PMID 26496610]; QSOX2 (IntAct/BioGRID) [PMID 26496610]; RECQL4 (BioGRID) [PMID 29229926]; RILP (BioGRID) [PMID 33961781]; RNF4 (BioGRID) [PMID 29180619]; RPGR (IntAct/BioGRID) [PMID 28514442, 33961781]; SEMA3A (HPRD) [PMID 12441400]; SIRT6 (BioGRID) [PMID 34244565]; SNRNP40 (BioGRID) [PMID 37689310]; SNW1 (IntAct/BioGRID) [PMID 20467437]; SNX11 (IntAct/BioGRID) [PMID 26186194, 28514442, 33961781]; STN1 (IntAct/BioGRID) [PMID 26186194, 28514442, 33961781]; SUMO2 (BioGRID) [PMID 32786267]; TACC3 (IntAct/BioGRID) [PMID 26496610]; TEAD2 (IntAct/BioGRID) [PMID 25609649]; TERF2 (BioGRID) [PMID 18761675]; TERF2IP (BioGRID) [PMID 34079125].
ORC3 interacts with TIPARP (BioGRID) [PMID 35439318]; TRAF3 (IntAct) [PMID 34591642]; TRIM67 (BioGRID) [PMID 36215168]; USP15 (BioGRID) [PMID 33961781]; USP2 (BioGRID) [PMID 31160578]; VAPA (IntAct/BioGRID) [PMID 26496610]; WDR76 (BioGRID) [PMID 27248496]; XRCC5 (BioGRID) [PMID 15910003]; XRCC6 (BioGRID) [PMID 15910003]; ZBP1 (BioGRID) [PMID 21903422]; ZNF330 (BioGRID) [PMID 34079125]; ZRANB1 (BioGRID) [PMID 35944360].
ORC3 is in a complex with ORC1 (IntAct/CORUM) [PMID 10945994, 11323433, 12045100, 14681455, 15618391, 16549788 and 1 more]; ORC2 (IntAct/CORUM) [PMID 10945994, 11323433, 12045100, 14681455, 15618391, 15910003 and 2 more]; ORC4 (IntAct/CORUM) [PMID 10945994, 11323433, 12045100, 14681455, 15618391, 15910003 and 2 more]; ORC5 (IntAct/CORUM) [PMID 10945994, 11323433, 12045100, 14681455, 15618391, 16549788 and 1 more]; ORC6 (IntAct/CORUM) [PMID 10945994, 11323433, 12045100, 14681455, 15910003, 16549788 and 1 more]; XRCC5 (CORUM) [PMID 15910003]; XRCC6 (CORUM) [PMID 15910003].